Gene set: Central Memory CD8+ T Cell Blood Human
Species: Homo sapiens
Database: Enrichr library CellMarker 2024
Set type: marker genes of a cell type
Resource: http://bio-bigdata.hrbmu.edu.cn/CellMarker/

Genes (11):
- CD27 (CD27 molecule)
- CD8A (CD8 subunit alpha)
- LEF1 (lymphoid enhancer binding factor 1)
- MYC (MYC proto-oncogene, bHLH transcription factor)
- NOSIP (nitric oxide synthase interacting protein)
- RCAN3 (regulator of calcineurin 3)
- SELL (selectin L)
- SOCS3 (suppressor of cytokine signaling 3)
- TCF7 (transcription factor 7)
- TIRAP (TIR domain containing adaptor protein)
- TSHZ2 (teashirt zinc finger homeobox 2)
